KitReceptor
Homo sapiens, NetPath, ConsensusPathDB

Genes (70):
MAPK8 MATK WIPF1 PRKCA HRAS RAF1 ABL1 IL7R GRB2 TEC MITF SOS1 SOCS1 RELA RDX DOK1 MTOR PIK3CA PIK3R2 RASA1 CBL KITLG MAPK14 JUN FES
RPS6KB1 CDK2 EIF4EBP1 GSK3B PRKCB JAK2 SHC1 MAPK1 CSF2RB LYN GYS1 FYN MSN CBLB EZR EPOR PIK3R1 RPS6 STAT3 ATF2 SRC RPS6KA1 MAD2L1 FGR STAT1
STAT5B MAPK12 STAT5A INPP5D SPRED1 CRKL WAS JAK3 GRAP YES1 SH3KBP1 GRB7 CRK PTPRU PTPN11 SPRED2 HCK KIT EP300 PLCG1
